sulfate:chloride antiporter activity
Bos taurus, Gene Ontology annotations

Enables the transfer of a solute or solutes from one side of a membrane to the other according to the reaction: chloride(in) + sulfate(out) = chloride(out) + sulfate(in).

Identifier: GO:0160044
Parent terms: is a solute:inorganic anion antiporter activity; is a secondary active sulfate transmembrane transporter activity; is a chloride transmembrane transporter activity
Aspect: molecular function
Evidence codes: IEA electronic annotation; ISS sequence or structural similarity

Genes annotated directly (1):
- SLC26A8 (solute carrier family 26 member 8): enables, ISS; IEA
